Organism: Homo sapiens
Source: Probes & Drugs

Targets (6):
- CYP1A2 (cytochrome P450 family 1 subfamily A member 2): biochemical pActivity 4.85
- CYP3A4 (cytochrome P450 family 3 subfamily A member 4): biochemical pActivity 4.4
- CYP2C9 (cytochrome P450 family 2 subfamily C member 9): biochemical pActivity 6.05
- FTL (ferritin light chain): biochemical pActivity 4.65
- CYP2C19 (cytochrome P450 family 2 subfamily C member 19): biochemical pActivity 5.55
- ALDH1A1 (aldehyde dehydrogenase 1 family member A1): biochemical pActivity 4.4

Compound: PD232640
